# negative regulation of nucleotide-binding oligomerization domain containing 2 signaling pathway

Organism: Macaca mulatta
Source: Gene Ontology annotations
Aspect: biological process
Evidence codes: IBA biological aspect of ancestor; IEA electronic annotation

Any process that stops, prevents, or reduces the frequency, rate, or extent of the nucleotide-binding oligomerization domain containing 2 (NOD2) pathway.

Genes annotated directly (4):
- ZNRF4 (zinc and ring finger 4): involved in, IEA
- TNFAIP3 (TNF alpha induced protein 3): involved in, IEA
- PTPN22 (protein tyrosine phosphatase non-receptor type 22): involved in, IEA
- ERBIN (erbb2 interacting protein): involved in, IEA; IBA

Identifier: GO:0070433
Synonyms: negative regulation of NOD2 signaling pathway; negative regulation of nucleotide-binding oligomerization domain containing 2 signalling pathway
Parent terms: is a negative regulation of nucleotide-binding domain, leucine rich repeat containing receptor signaling pathway; is a regulation of nucleotide-binding oligomerization domain containing 2 signaling pathway
Regulates: negatively regulates nucleotide-binding oligomerization domain containing 2 signaling pathway
